microRNA set: MLL1 complex (GO:0071339)
Species: Mus musculus
Database: miEAA, GO Annotations indirect mature

microRNAs (68):
mmu-miR-129-1-3p, mmu-miR-546, mmu-miR-3470b, mmu-miR-1264-3p, mmu-miR-759, mmu-miR-467g, mmu-miR-669f-3p, mmu-miR-9-5p, mmu-miR-344e-3p, mmu-miR-190a-5p, mmu-miR-339-5p, mmu-miR-22-3p, mmu-miR-466a-3p, mmu-miR-466i-3p, mmu-miR-129-2-3p, mmu-miR-466e-3p, mmu-miR-5125, mmu-miR-3087-3p, mmu-miR-1946a, mmu-miR-335-3p, mmu-miR-3474, mmu-miR-466m-3p, mmu-miR-3085-3p, mmu-miR-7b-5p, mmu-miR-3961,
mmu-miR-410-3p, mmu-miR-3093-5p, mmu-miR-3065-5p, mmu-miR-344d-3p, mmu-miR-15a-5p, mmu-miR-10a-5p, mmu-miR-223-3p, mmu-miR-297b-3p, mmu-miR-709, mmu-miR-324-3p, mmu-miR-466c-3p, mmu-miR-181a-5p, mmu-miR-804, mmu-miR-139-5p, mmu-miR-3110-5p, mmu-miR-466b-3p, mmu-miR-340-5p, mmu-miR-466f-3p, mmu-miR-1896, mmu-miR-298-5p, mmu-miR-3089-5p, mmu-miR-466n-3p, mmu-miR-5120, mmu-miR-466o-3p, mmu-miR-10b-5p,
mmu-miR-1195, mmu-miR-466p-3p, mmu-miR-665-3p, mmu-miR-126a-5p, mmu-miR-1892, mmu-miR-706, mmu-miR-136-5p, mmu-miR-3062-5p, mmu-miR-5098, mmu-miR-5135, mmu-miR-3082-5p, mmu-miR-34b-5p, mmu-miR-3102-3p, mmu-miR-1199-5p, mmu-miR-669m-3p, mmu-miR-3064-5p, mmu-miR-17-5p, mmu-miR-466d-3p
